# congenital hypogonadotropic hypogonadism

Organism: Homo sapiens
Source: GenCC gene-disease validity submissions

Genes (1):
- ARHGAP35 (Rho GTPase activating protein 35): strong (autosomal dominant, PanelApp Australia) PMID:36178483

Identifier: MONDO:0015770
